Grus nigricollis: curated Gene Ontology annotations
Source: UniProt-GOA
Evidence codes: ISS sequence or structural similarity

mitochondrial inner membrane (cellular component, GO:0005743)
- MT-CYB (Cytochrome b): located in, ISS
